Organism: Homo sapiens
Source: Enrichr library BioPlanet 2019
Set type: genes taking part in a curated pathway
Resource: https://tripod.nih.gov/bioplanet/

Genes (9):
- PTGDR (prostaglandin D2 receptor)
- PTGDR2 (prostaglandin D2 receptor 2)
- PTGER1 (prostaglandin E receptor 1)
- PTGER2 (prostaglandin E receptor 2)
- PTGER3 (prostaglandin E receptor 3)
- PTGER4 (prostaglandin E receptor 4)
- PTGFR (prostaglandin F receptor)
- PTGIR (prostaglandin I2 receptor)
- TBXA2R (thromboxane A2 receptor)

Gene set: Prostanoid ligand receptors
